GO term: inositol phosphate metabolic process
Species: Nakaseomyces glabratus CBS 138
Database: Gene Ontology annotations
Description: The chemical reactions and pathways involving inositol phosphate, 1,2,3,4,5,6-cyclohexanehexol, with one or more phosphate groups attached.
Identifier: GO:0043647
Synonyms: inositol phosphate metabolism
Parent terms: is a organophosphate metabolic process; is a polyol metabolic process
Child terms with annotated genes: inositol phosphate catabolic process (1)
Aspect: biological process
Evidence codes: IEA electronic annotation

Genes annotated directly (1):
- VIP1 (inositol polyphosphate kinase VIP1): acts upstream of or within, IEA

Further genes annotated to more specific terms (1):
CAGL0L04422g
